GO term: bile acid metabolic process
Species: Macaca mulatta
Database: Gene Ontology annotations
Description: The chemical reactions and pathways involving bile acids, a group of steroid carboxylic acids occurring in bile, where they are present as the sodium salts of their amides with glycine or taurine.
Identifier: GO:0008206
Synonyms: bile acid metabolism
Parent terms: is a steroid metabolic process; is a monocarboxylic acid metabolic process
Child terms with annotated genes: bile acid conjugation (1); bile acid biosynthetic process (17)
Aspect: biological process
Evidence codes: IBA biological aspect of ancestor; IEA electronic annotation

Genes annotated directly (3):
- BAAT (bile acid-CoA:amino acid N-acyltransferase): involved in, IBA
- SLC27A2 (solute carrier family 27 member 2): involved in, IBA
- SLC27A5 (solute carrier family 27 member 5): involved in, IBA

Genes annotated directly: involved in, IEA (8):
ABCB11, ACAA1, CYP7A1, GBA2, LOC720405, SCP2, SULT2A1, UGT2A3

Further genes annotated to more specific terms (13):
- ABCD3 (ATP binding cassette subfamily D member 3)
- ACOX2 (acyl-CoA oxidase 2)
- AKR1D1 (aldo-keto reductase family 1 member D1)
- CYP27A1 (cytochrome P450 family 27 subfamily A member 1)
- CYP39A1 (cytochrome P450 family 39 subfamily A member 1)
- CYP7B1 (cytochrome P450 family 7 subfamily B member 1)
- CYP8B1 (cytochrome P450 family 8 subfamily B member 1)
- HSD17B10 (hydroxysteroid 17-beta dehydrogenase 10)
- OSBPL1A (oxysterol binding protein like 1A)
- OSBPL2 (oxysterol binding protein like 2)
- OSBPL3 (oxysterol binding protein like 3)
- OSBPL6 (oxysterol binding protein like 6)
- OSBPL7 (oxysterol binding protein like 7)
